connective tissue development
Rattus norvegicus, Gene Ontology annotations

The progression of a connective tissue over time, from its formation to the mature structure.

Identifier: GO:0061448
Parent terms: is a tissue development; is a animal gross anatomical part developmental process
Child terms with annotated genes: tendon sheath development (1); growth plate cartilage development (28); tendon development (7); cartilage development (190); lung connective tissue development (2); adipose tissue development (67); prostate gland stromal morphogenesis (4); glomerular mesangium development (8); renal capsule development (1)
Aspect: biological process
Evidence codes: ISO sequence orthology

Genes annotated directly (1):
- Slc39a13 (solute carrier family 39 member 13): involved in, ISO

Genes annotated directly: acts upstream of or within, ISO (9):
- Ccn2 (cellular communication network factor 2)
- Dmd (dystrophin)
- Dspp (dentin sialophosphoprotein)
- Fkrp (fukutin related protein)
- Foxa1 (forkhead box A1)
- Foxa2 (forkhead box A2)
- Large1 (LARGE xylosyl- and glucuronyltransferase 1)
- Lox (lysyl oxidase)
- Tgfb1 (transforming growth factor, beta 1)

Further genes annotated to more specific terms (264):
Aacs, Abhd15, Acan, Acat1, Acta2, Adamts12, Adamts17, Adamts7, Adgrg6, Adrm1, Agrn, Ahdc1, Alkal1, Alkal2, Amer1, Ap1s2, Arid5a, Arid5b, Arl15, Arrdc3, Asnsd1, Atf2, Atp7a, Axin2, Barx2,
Bbs1, Bbs2, Bbs4, Bdh1, Bgn, Bmp2, Bmp4, Bmpr1a, Bmpr1b, Bmpr2, Bpnt2, Bscl2, Casr, Cbs, Ccdc92, Ccn1, Ccn3, Cd2ap, Cd34, Cd44, Cer1, Cfh, Chad, Chst11, Chsy1,
Clmp, Col10a1, Col11a1, Col11a2, Col1a1, Col27a1, Col2a1, Col3a1, Col5a1, Col6a1, Col9a1, Comp, Cr2, Creb3l2, Creb5, Crip1, Csf1, Csgalnact1, Cst5, Ctdspl2, Ddrgk1, Dgat2, Dhrs7b, Dicer1, Dll4,
Dlx2, Dyrk1b, Ebf2, Ecm1, Edn1, Egr1, Eif2ak3, Enpp1, Epyc, Errfi1, Esrra, Evc, Ext1, Fbxw4, Fgf18, Fgf2, Fgf4, Fgf6, Fgf9, Fgfr1, Fgfr3, Fgl1, Fosl2, Foxc2, Foxd1,
Fto, Galnt3, Gata3, Gdf5, Ghr, Gli2, Gnas, Gpld1, Gpr4, Gpr82, Guca2b, Gusb, Hand1, Hand2, Hes5, Hif1a, Hmga2, Hmgcs2, Hoxa11, Hoxa3, Hoxa5, Hoxb3, Hoxc4, Hoxd11, Hoxd3,
Hras, Hsd17b1, Hspg2, Hyal1, Hyal2, Hyal3, Id2, Id4, Ifrd1, Ifrd2, Ift80, Igf1, Ihh, Il17f, Itgb8, Lep, Lipa, Lrp5, Lrp6, Lum, Mapk14, Mapk3, Matn1, Matn3, Mef2c,
Mef2d, Mex3c, Mia3, Mir140, Mkks, Mkx, Mmp13, Msx1, Msx2, Mustn1, Mycn, Myf5, Nfatc2, Nfia, Nfib, Notch1, Nppc, Npr2, Nr5a2, Optc, Osr1, Osr2, Ostn, Otor, Oxct1,
Pax7, Paxip1, Pbxip1, Pdgfb, Pdgfrb, Pgrmc2, Pik3ca, Pitx1, Pkd1, Poc1a, Ppard, Ppargc1a, Prkca, Prrx1, Prrx2, Pth1r, Pum2, Rara, Rarb, Rarg, Rasal2, Rb1, Ror2, Rorc, Rspo2,
Runx1, Runx2, Runx3, Rxfp1, Satb2, Scube2, Scx, Selenom, Serpinh1, Sfrp2, Sh3pxd2b, Shox2, Sik3, Six2, Slc25a25, Slc26a2, Slc39a14, Smad1, Smad5, Smad9, Smpd3, Snai1, Snai2, Snorc, Snx19,
Sox5, Sox6, Sox8, Sox9, Spart, Sptlc2, Srf, Stc1, Sulf1, Sulf2, Tbl1xr1, Tgfb2, Tgfbi, Tgfbr2, Thbs1, Thbs3, Thra, Timp1, Tlr4, Tnmd, Trip11, Trps1, Trpv4, Tsku, Tyms,
Ubb, Umodl1, Uncx, Vps13b, Wnt10b, Wnt2b, Wnt5b, Wnt7a, Wnt7b, Xbp1, Zbtb16, Zeb1, Zfp516, Zmpste24
